MAP3K7 (Homo sapiens): relations recorded in curated interaction databases

MAP3K7 interacts with AARSD1 (IntAct/BioGRID) [PMID 28514442, 33961781]; AATK (IntAct/BioGRID) [PMID 35384245]; ACAT1 (IntAct/BioGRID) [PMID 32707033]; ACOT7 (IntAct/BioGRID) [PMID 32707033]; ACTG1 (IntAct) [PMID 14743216]; AHCY (IntAct/BioGRID) [PMID 32707033]; AHSA1 (IntAct/BioGRID) [PMID 32707033]; AK2 (IntAct/BioGRID) [PMID 32707033]; AKTIP (IntAct/BioGRID) [PMID 23414517]; ALDH1B1 (IntAct/BioGRID) [PMID 32707033]; ALDH2 (IntAct/BioGRID) [PMID 32707033]; ANXA5 (IntAct/BioGRID) [PMID 32707033]; APEX1 (BIND/IntAct/BioGRID) [PMID 15674341, 32707033]; ARHGDIA (IntAct/BioGRID) [PMID 32707033]; ARRB2 (IntAct/BioGRID) [PMID 17620599]; ATF2 (BIND) [PMID 15546613]; ATIC (IntAct/BioGRID) [PMID 32707033]; ATM (BioGRID) [PMID 21606198, 32731169]; BAG2 (BioGRID) [PMID 33961781]; BAP1 (BioGRID) [PMID 35446349]; BASP1 (IntAct/BioGRID) [PMID 32707033]; BBS10 (IntAct/BioGRID) [PMID 21900206]; BCL10 (BioGRID/HPRD) [PMID 16186825, 17189706]; BIRC2 (HPRD) [PMID 18570872, 18635759, 19898473]; BIRC3 (HPRD) [PMID 18570872, 18635759, 19898473].
MAP3K7 interacts with BRD4 (BioGRID) [PMID 31239290]; BSG (IntAct/BioGRID) [PMID 32707033]; BST2 (BioGRID) [PMID 23221546]; BTRC (BioGRID) [PMID 33962073]; BUB3 (IntAct/BioGRID) [PMID 32707033]; CAD (IntAct) [PMID 14743216]; CALM2 (IntAct) [PMID 14743216]; CALML6 (BioGRID) [PMID 32303555]; CALR (IntAct/BioGRID) [PMID 32707033]; CAMK2A (BioGRID) [PMID 33961781]; CANX (IntAct/BioGRID) [PMID 32707033]; CAPZA1 (IntAct/BioGRID) [PMID 32707033]; CAPZB (BioGRID) [PMID 35271311]; CARD11 (BioGRID/HPRD) [PMID 16186825, 16301747, 18625728, 20164171, 27497262]; CARD8 (IntAct/BioGRID) [PMID 26186194, 28514442, 33961781]; CARNMT1 (IntAct/BioGRID) [PMID 26186194, 28514442, 33961781]; CBR1 (IntAct/BioGRID) [PMID 32707033]; CCDC102B (IntAct/BioGRID) [PMID 28514442]; CCNF (BioGRID) [PMID 36114006]; CD40 (HPRD) [PMID 18635759]; CDC37 (IntAct/DIP/BioGRID/HPRD) [PMID 14743216, 19026643, 31980649, 32707033, 33961781, 35831314]; CDH23 (BioGRID) [PMID 33961781]; CFTR (IntAct) [PMID 36012204]; CHUK (IntAct/BioGRID/HPRD) [PMID 9742107, 10094049, 10187861, 12547194, 16893890, 20200282 and 4 more]; CLIC1 (IntAct/BioGRID) [PMID 32707033].
MAP3K7 interacts with CLTC (IntAct/BioGRID) [PMID 14743216, 25241761]; CNPY2 (IntAct/BioGRID) [PMID 32707033]; CNTN2 (IntAct) [PMID 17363973]; COPS3 (BioGRID) [PMID 24981860]; COPS5 (IntAct/BioGRID) [PMID 20936779]; COPS7B (BioGRID) [PMID 24981860]; CRBN (BioGRID) [PMID 27468689]; CRYBG2 (BioGRID) [PMID 33961781]; CS (IntAct/BioGRID) [PMID 32707033]; CTBP1 (IntAct) [PMID 31041561]; CTNNB1 (BIND) [PMID 15735679]; CUL1 (BioGRID) [PMID 33962073]; CUL4B (IntAct/BioGRID) [PMID 24981860]; CYCS (IntAct/BioGRID) [PMID 32707033]; CYLD (BioGRID) [PMID 18332137, 27591049, 29291351, 32410369]; DAAM1 (BioGRID) [PMID 21903422]; DARS1 (IntAct) [PMID 14743216]; DAZAP2 (BioGRID) [PMID 18762249]; DDX5 (BIND/IntAct) [PMID 14743216, 15660129]; DIABLO (BioGRID) [PMID 32877691]; DNAJA1 (IntAct) [PMID 14743216]; DR1 (BioGRID) [PMID 18838386]; DYNC2I2 (BioGRID) [PMID 19521662]; E2F1 (BIND) [PMID 11799066, 11799067]; E2F4 (BIND) [PMID 11799066, 11799067, 15525513, 15782160].
MAP3K7 interacts with ECHS1 (IntAct/BioGRID) [PMID 32707033]; ECM1 (IntAct/BioGRID) [PMID 32707033]; ECSIT (BioGRID) [PMID 25371197]; EDARADD (BioGRID) [PMID 16251197]; EEF2 (IntAct/BioGRID) [PMID 32707033]; EGFR (IntAct/BioGRID) [PMID 35384245]; EGLN3 (IntAct/BioGRID) [PMID 26972000]; EIF2AK2 (BioGRID/HPRD) [PMID 12609980]; EIF5A (IntAct/BioGRID) [PMID 32707033]; ELP1 (IntAct/BioGRID/HPRD) [PMID 10094049]; EMILIN1 (IntAct/BioGRID) [PMID 28514442, 33961781]; ENO1 (IntAct) [PMID 14743216]; EP300 (BIND) [PMID 11314031]; EPRS1 (IntAct) [PMID 14743216]; ERC1 (BioGRID) [PMID 20932476]; ESD (IntAct/BioGRID) [PMID 32707033]; ESR2 (BioGRID) [PMID 29509190]; ETFA (IntAct/BioGRID) [PMID 32707033]; EZH2 (IntAct/BioGRID) [PMID 21900206]; EZR (IntAct/BioGRID) [PMID 29568061, 32707033]; FAM177A1 (BioGRID) [PMID 34799425]; FAN1 (BioGRID) [PMID 25659891]; FBXL17 (BioGRID) [PMID 27234298]; FBXL3 (BioGRID) [PMID 33962073]; FBXO30 (BioGRID) [PMID 32268115].
MAP3K7 interacts with FBXO4 (BioGRID) [PMID 33962073]; FBXO42 (BioGRID) [PMID 31549767]; FBXW11 (BioGRID) [PMID 33962073]; FBXW12 (BioGRID) [PMID 33962073]; FBXW2 (BioGRID) [PMID 33962073]; FBXW5 (BioGRID) [PMID 19232515, 33962073]; FBXW7 (BioGRID) [PMID 33962073]; FBXW8 (BioGRID) [PMID 33962073]; FKBP3 (IntAct/BioGRID) [PMID 32707033]; FKBP4 (IntAct/BioGRID) [PMID 32707033]; FKBP5 (IntAct/DIP/BioGRID/HPRD) [PMID 14743216, 32707033, 33961781, 35831314]; FLNA (IntAct) [PMID 14743216]; FOS (HPRD) [PMID 11397816]; FYB1 (BioGRID) [PMID 20164171]; GARS1 (IntAct/BioGRID) [PMID 32707033]; GART (IntAct/BioGRID) [PMID 32707033]; GDI2 (IntAct/BioGRID) [PMID 32707033]; GLO1 (IntAct/BioGRID) [PMID 32707033]; GLRX3 (IntAct/BioGRID) [PMID 32707033]; GOT2 (IntAct/BioGRID) [PMID 32707033]; GPR25 (HPRD) [PMID 18286207]; GRAMD4 (BioGRID) [PMID 34841685]; H4C1 (BIND/IntAct) [PMID 14743216, 15688035]; H4C11 (BIND/IntAct) [PMID 14743216, 15688035]; H4C12 (BIND/IntAct) [PMID 14743216, 15688035].
MAP3K7 interacts with H4C13 (BIND/IntAct) [PMID 14743216, 15688035]; H4C14 (BIND/IntAct) [PMID 14743216, 15688035]; H4C15 (BIND/IntAct) [PMID 14743216, 15688035]; H4C16 (BIND/IntAct) [PMID 14743216, 15688035]; H4C2 (BIND/IntAct) [PMID 14743216, 15688035]; H4C3 (BIND/IntAct) [PMID 14743216, 15688035]; H4C4 (BIND/IntAct) [PMID 14743216, 15688035]; H4C5 (BIND/IntAct) [PMID 14743216, 15688035]; H4C6 (BIND/IntAct) [PMID 14743216, 15688035]; H4C8 (BIND/IntAct) [PMID 14743216, 15688035]; H4C9 (BIND/IntAct) [PMID 14743216, 15688035]; HAPSTR1 (BioGRID) [PMID 35776542]; HCFC1 (BioGRID) [PMID 22939629, 35831314]; HDAC1 (BIND) [PMID 15674334]; HDAC6 (BioGRID) [PMID 36270986]; HGS (BioGRID/HPRD) [PMID 11397816]; HIF1AN (IntAct/BioGRID) [PMID 26972000]; HINT1 (IntAct/BioGRID) [PMID 32707033]; HIPK2 (IntAct/DIP/BioGRID/HPRD) [PMID 15082531, 23565059]; HIRA (BioGRID) [PMID 27217568]; HMGB1 (IntAct/BioGRID) [PMID 32707033]; HMGB2 (IntAct/BioGRID) [PMID 32707033]; HNF4A (BIND) [PMID 14988562]; HPRT1 (IntAct/BioGRID) [PMID 32707033]; HSD17B10 (IntAct/BioGRID) [PMID 32707033].
MAP3K7 interacts with HSP90AA1 (IntAct/DIP/BioGRID/HPRD) [PMID 14743216, 19026643, 32707033, 35831314]; HSP90AB1 (IntAct/BioGRID/HPRD) [PMID 14743216, 32707033, 35831314]; HSP90B1 (IntAct/BioGRID) [PMID 32707033]; HSPA14 (BioGRID) [PMID 33961781]; HSPA1A (BioGRID) [PMID 33961781]; HSPA1B (BioGRID) [PMID 33961781]; HSPA1L (IntAct/BioGRID) [PMID 14743216, 25241761]; HSPA2 (BioGRID) [PMID 33961781]; HSPA5 (IntAct/BioGRID) [PMID 14743216, 36042349]; HSPA7 (BioGRID) [PMID 33961781]; HSPA8 (IntAct) [PMID 14743216]; HSPA9 (IntAct) [PMID 14743216]; HSPB1 (BioGRID) [PMID 24686082]; HSPBP1 (IntAct/BioGRID) [PMID 28514442]; HSPE1 (IntAct/BioGRID) [PMID 32707033]; IARS1 (IntAct) [PMID 14743216]; IFIT5 (BioGRID) [PMID 26334375, 35831314]; IFITM3 (BioGRID) [PMID 34709727]; IKBKB (IntAct/DIP/BioGRID/HPRD) [PMID 10195894, 10807933, 12547194, 17363905, 17363973, 18316610 and 15 more]; IKBKG (IntAct/BioGRID/HPRD) [PMID 17363973, 18180283, 18635759, 19531477, 19898473, 20038579 and 7 more]; IL17RA (BioGRID) [PMID 17277779]; IL17RC (IntAct/BioGRID) [PMID 28514442, 33961781]; IL17RD (BioGRID/HPRD) [PMID 15277532, 23770285]; IRAK1 (BioGRID/HPRD) [PMID 12242293, 17197697, 18180283, 19026643, 23244239, 35785771]; ISG15 (BioGRID) [PMID 34599178].
MAP3K7 interacts with ITCH (BioGRID) [PMID 25632008, 34841685]; JUN (BIND) [PMID 15546613]; KAT2A (BioGRID) [PMID 18838386]; KCNE3 (BioGRID) [PMID 33961781]; KCTD10 (BioGRID) [PMID 31280863]; KDM5A (BIND) [PMID 15949438]; KERA (IntAct/BioGRID) [PMID 28514442, 33961781]; LGALS3BP (BioGRID) [PMID 31404116]; LGALS9 (BioGRID) [PMID 31995728]; LMBR1L (BioGRID) [PMID 31073040]; LY86 (BioGRID) [PMID 33961781]; LZTS2 (BioGRID) [PMID 29395067]; MAGED1 (BioGRID) [PMID 24947323]; MALT1 (IntAct/BioGRID) [PMID 17948050, 25748427]; MAP2K3 (BIND) [PMID 8663074]; MAP2K4 (BioGRID/HPRD) [PMID 12429732, 12556533, 18635759, 19898473]; MAP2K6 (BIND/BioGRID/HPRD) [PMID 8663074, 10094049, 10702308, 10838074, 11460167, 12242293 and 17 more]; MAP2K7 (IntAct/BioGRID/HPRD) [PMID 17110930, 17709393, 18286207, 25241761]; MAP3K1 (HPRD) [PMID 18635759]; MAP3K14 (IntAct/BioGRID/HPRD) [PMID 10094049, 10807933]; MAP3K2 (BioGRID) [PMID 36161689]; MAP3K3 (BioGRID/HPRD) [PMID 16260783, 19843958]; MAP3K5 (BioGRID/HPRD) [PMID 10921914, 22167179]; MAP4K1 (BioGRID/HPRD) [PMID 10224067]; MAP4K4 (HPRD) [PMID 10807933].
MAP3K7 interacts with MAPK14 (HPRD) [PMID 12589052]; MAPK6 (IntAct/BioGRID) [PMID 21900206]; MAPK8 (IntAct/BioGRID/HPRD) [PMID 11865055, 17709393, 18286207]; MAPK8IP1 (IntAct/BioGRID/HPRD) [PMID 16840345, 17709393, 18286207]; MAPT (IntAct) [PMID 35063084]; MARCKSL1 (IntAct/BioGRID) [PMID 32707033]; MAVS (BioGRID/HPRD) [PMID 16153868]; MCM2 (BioGRID) [PMID 25963833]; MDH1 (IntAct/BioGRID) [PMID 32707033]; MDH2 (IntAct/BioGRID) [PMID 32707033]; MED1 (BIND) [PMID 15989967]; MED21 (BIND) [PMID 15989967]; MED4 (IntAct/BioGRID) [PMID 25281560]; MEF2C (DIP) [PMID 23565059]; MIB1 (BioGRID) [PMID 31462741]; MIB2 (BioGRID) [PMID 21896478]; MITF (BIND) [PMID 15716956]; MRPL20 (BioGRID) [PMID 36736316]; MSN (IntAct/BioGRID) [PMID 32707033]; MTHFD1 (IntAct/BioGRID) [PMID 32707033]; MTPN (IntAct/BioGRID) [PMID 32707033]; MUL1 (BioGRID) [PMID 27082251]; MYC (BIND/IntAct) [PMID 15856024, 21150319]; MYD88 (HPRD) [PMID 19898473]; NAIP (BioGRID/HPRD) [PMID 11865055].
MAP3K7 interacts with NAXE (IntAct/BioGRID) [PMID 32707033]; NCCRP1 (IntAct/BioGRID) [PMID 32707033]; NDFIP1 (BioGRID) [PMID 25632008]; NDUFS6 (IntAct/BioGRID) [PMID 21900206]; NEK4 (IntAct/BioGRID) [PMID 25798074]; NFKBIA (BioGRID) [PMID 15327770]; NFX1 (BioGRID) [PMID 31059266]; NLK (IntAct/BioGRID/HPRD) [PMID 15764709, 20194509, 25241761]; NOD2 (BioGRID) [PMID 15075345, 17348859, 17965022]; NOMO3 (BioGRID) [PMID 33961781]; NRIP1 (HPRD) [PMID 9556573]; NUDCD1 (IntAct) [PMID 29021621]; NUDT21 (IntAct) [PMID 14743216]; OAT (IntAct/BioGRID) [PMID 32707033]; OPTN (BioGRID) [PMID 31723608]; P4HB (IntAct/BioGRID) [PMID 32707033]; PA2G4 (IntAct/BioGRID) [PMID 32707033]; PAGE4 (BioGRID) [PMID 32698014]; PAICS (IntAct/BioGRID) [PMID 32707033]; PARK7 (IntAct/BioGRID) [PMID 32707033]; PAX3 (BIND) [PMID 15688035]; PCDH20 (IntAct/BioGRID) [PMID 28514442, 33961781]; PCDHA8 (BioGRID) [PMID 33961781]; PCDHB6 (BioGRID) [PMID 33961781]; PCNA (IntAct/BioGRID) [PMID 32707033].
MAP3K7 interacts with PDCD5 (IntAct/BioGRID) [PMID 32707033]; PDIA3 (IntAct/BioGRID) [PMID 32707033]; PDIA4 (IntAct/BioGRID) [PMID 32707033]; PDPK1 (BioGRID) [PMID 26432169]; PEBP1 (IntAct/BioGRID/HPRD) [PMID 11585904, 32707033]; PELI3 (IntAct/BioGRID/HPRD) [PMID 12874243, 15917247, 18326498]; PGAM1 (IntAct/BioGRID) [PMID 32707033]; PGD (IntAct/BioGRID) [PMID 32707033]; PGK1 (IntAct/BioGRID) [PMID 32707033]; PINK1 (BioGRID) [PMID 22643835]; PKD1L2 (BioGRID) [PMID 33961781]; PLEKHA4 (BioGRID) [PMID 31091453]; PLEKHG4B (IntAct/BioGRID) [PMID 32203420]; PLEKHM1 (BioGRID) [PMID 27777970]; PNP (IntAct/BioGRID) [PMID 32707033]; POF1B (IntAct/BioGRID) [PMID 32707033]; POLE3 (BioGRID) [PMID 35831314]; POLE4 (BioGRID) [PMID 22939629]; POLR2A (BIND) [PMID 15899964]; POLRMT (BIND) [PMID 16079853]; PPA1 (IntAct/BioGRID) [PMID 32707033]; PPIB (IntAct/BioGRID) [PMID 32707033]; PPM1B (BioGRID/HPRD) [PMID 11104763]; PPM1L (BioGRID/HPRD) [PMID 12556533]; PPP2CA (IntAct) [PMID 17079228, 18299321].
MAP3K7 interacts with PPP2R1A (BioGRID) [PMID 17079228]; PPP5C (IntAct/BioGRID) [PMID 21900206]; PPP6C (IntAct/BioGRID) [PMID 17079228, 19955178, 35842423]; PRDX3 (IntAct/BioGRID) [PMID 32707033]; PRDX6 (IntAct/BioGRID) [PMID 32707033]; PRKAA1 (BioGRID) [PMID 20538596, 20615388, 31995728]; PRKAB1 (BioGRID) [PMID 20538596]; PRKCQ (BioGRID) [PMID 17363905, 20164171]; PRKN (BioGRID) [PMID 35256949, 35509820]; PRMT1 (BioGRID) [PMID 34728620]; PRMT2 (BioGRID) [PMID 26186194]; PSAT1 (IntAct/BioGRID) [PMID 32707033]; PSMC3 (IntAct/BioGRID) [PMID 26186194, 28514442, 33961781]; PTGES3L-AARSD1 (IntAct/BioGRID) [PMID 28514442, 33961781]; PYCARD (BioGRID) [PMID 35831314]; RAB1B (IntAct) [PMID 32227113]; RAB7A (IntAct/BioGRID) [PMID 32707033]; RAB8A (IntAct) [PMID 32227113]; RACK1 (IntAct/BioGRID) [PMID 26038599, 32707033]; RB1 (BIND) [PMID 15716956, 15949438]; RBCK1 (BioGRID) [PMID 17449468]; RBL2 (BIND) [PMID 15525513, 15949438]; RBM7 (IntAct/BioGRID) [PMID 26496610]; RBX1 (IntAct/BioGRID) [PMID 21900206]; RDX (IntAct/BioGRID) [PMID 32707033].
MAP3K7 interacts with RELA (IntAct/BioGRID/HPRD) [PMID 16498455, 25241761]; RHOBTB1 (BIND) [PMID 15949438]; RIPK1 (BioGRID/HPRD) [PMID 16543241, 18570872, 21606198, 24434549, 35831314]; RIPK2 (BioGRID) [PMID 17348859, 17947236, 17965022, 18079694]; RNF19A (IntAct/BioGRID) [PMID 21900206]; RNF31 (BioGRID) [PMID 27545878]; RNF4 (BioGRID) [PMID 26299341]; ROR2 (IntAct/BioGRID) [PMID 18762249, 35384245]; RPLP0P6 (IntAct) [PMID 14743216]; RPS3 (IntAct) [PMID 14743216]; RUVBL1 (IntAct/BioGRID) [PMID 14743216, 25241761]; RUVBL2 (IntAct) [PMID 14743216]; SASH1 (BioGRID) [PMID 23776175]; SCRN1 (IntAct/BioGRID) [PMID 28514442, 33961781]; SGF29 (BioGRID) [PMID 18838386]; SHARPIN (IntAct/BioGRID) [PMID 30561431]; SHMT2 (IntAct/BioGRID) [PMID 32707033]; SIK1 (BioGRID) [PMID 24061540]; SIK3 (BioGRID) [PMID 24061540]; SIVA1 (BioGRID) [PMID 19584092]; SKIL (BioGRID) [PMID 17276978]; SKP1 (BioGRID) [PMID 33962073]; SLC9A1 (IntAct) [PMID 20936779]; SMAD3 (IntAct/BioGRID/HPRD) [PMID 9380693, 25241761]; SMAD6 (BioGRID/HPRD) [PMID 10748100, 11737269].
MAP3K7 interacts with SMAD7 (BioGRID/HPRD) [PMID 12589052]; SMARCA4 (BIND) [PMID 15780937]; SMURF1 (BIND) [PMID 15761153]; SNAI1 (BioGRID) [PMID 29331416]; SNX27 (BioGRID) [PMID 34315543]; SOCS3 (BioGRID) [PMID 16543409]; SOCS7 (BioGRID) [PMID 32268115]; SOD1 (IntAct/BioGRID) [PMID 32707033]; SOD2 (IntAct/BioGRID) [PMID 32707033]; SP1 (BIND) [PMID 11314031, 15674334]; SP3 (BIND) [PMID 11314031]; STAT3 (IntAct/BioGRID/HPRD) [PMID 15764709, 32229191]; STATH (IntAct/BioGRID) [PMID 32707033]; STRADB (BioGRID/HPRD) [PMID 12048196]; STUB1 (BioGRID) [PMID 23322406, 34535633]; SUB1 (IntAct/BioGRID) [PMID 32707033]; SUPT20H (BioGRID) [PMID 32410369]; SYK (BioGRID) [PMID 23962979]; SYNC (IntAct/BioGRID) [PMID 28514442, 33961781]; TAB1 (BIND/IntAct/DIP/BioGRID/HPRD) [PMID 8638164, 9878061, 10702308, 10838074, 12242293, 12429732 and 37 more]; TAB2 (IntAct/DIP/BioGRID/HPRD) [PMID 8638164, 10882101, 11259596, 12242293, 12609980, 14633987 and 39 more]; TAB3 (IntAct/BioGRID/HPRD) [PMID 14633987, 14670075, 14743216, 17384642, 18021073, 19232515 and 15 more]; TADA3 (BioGRID) [PMID 18838386]; TAF1 (BIND) [PMID 12808131, 15899964]; TAF4B (BIND) [PMID 15601843].
MAP3K7 interacts with TALDO1 (IntAct/BioGRID) [PMID 32707033]; TAOK1 (BioGRID) [PMID 16893890]; TAOK2 (BioGRID) [PMID 16893890]; TARS1 (IntAct/BioGRID) [PMID 32707033]; TBCB (IntAct/BioGRID) [PMID 32707033]; TBL1Y (IntAct/BioGRID) [PMID 28514442, 33961781]; TGFBR1 (BioGRID/HPRD) [PMID 18758450, 19556242, 23973329]; TGFBR2 (BioGRID) [PMID 19556242]; TGM2 (BioGRID) [PMID 33961781]; TH (IntAct/BioGRID) [PMID 28514442, 33961781]; THBS3 (IntAct/BioGRID) [PMID 28514442]; TICAM1 (HPRD) [PMID 19898473]; TIRAP (BioGRID) [PMID 24084649]; TKT (IntAct/BioGRID) [PMID 32707033]; TLR3 (BioGRID/HPRD) [PMID 12609980, 16115877]; TLR4 (HPRD) [PMID 19898473]; TMEM192 (BioGRID) [PMID 31995728]; TMEM74 (BioGRID) [PMID 33961781]; TMPO (IntAct/BioGRID) [PMID 32707033]; TNF (BioGRID) [PMID 16603398, 27307491, 27545878, 32968279, 33469115, 35842423]; TNFAIP8L2 (BioGRID) [PMID 33768585]; TNFRSF11A (BioGRID/HPRD) [PMID 11809792]; TNFRSF1A (BioGRID) [PMID 16115877, 16260783, 18037881, 18949366, 21331078, 30420664]; TNFRSF1B (BioGRID) [PMID 33961781]; TNIK (IntAct/DIP/BioGRID) [PMID 22904686].
MAP3K7 interacts with TNIP3 (BioGRID) [PMID 32268115]; TOMM20 (IntAct/BioGRID) [PMID 29568061]; TP53 (BIND) [PMID 15660129, 15674334, 15856012, 15989967, 16009130]; TP63 (BIND) [PMID 15856012]; TP73 (BIND) [PMID 15856012, 15893728]; TPM3 (IntAct/BioGRID) [PMID 32707033]; TRADD (BioGRID) [PMID 35831314]; TRAF2 (IntAct/BioGRID/HPRD) [PMID 12547194, 14633987, 14743216, 17384642, 18635759, 20038579 and 4 more]; TRAF3 (BioGRID) [PMID 26882989]; TRAF3IP2 (BioGRID/HPRD) [PMID 12089335, 17277779]; TRAF4 (BioGRID) [PMID 23973329]; TRAF5 (BioGRID) [PMID 17384642]; TRAF6 (IntAct/DIP/BioGRID/HPRD) [PMID 10094049, 10882101, 10921914, 11259596, 11518704, 11809792 and 32 more]; TRAIP (BioGRID) [PMID 27847407]; TRAP1 (IntAct/BioGRID) [PMID 32707033]; TRIM14 (BioGRID) [PMID 31070748]; TRIM23 (BioGRID) [PMID 35844135]; TRIM25 (BioGRID) [PMID 32024699]; TRIM27 (BioGRID) [PMID 32343849]; TRIM29 (BioGRID) [PMID 31270148]; TRIM31 (BioGRID) [PMID 33016203, 34584221, 35429173]; TRIM38 (BioGRID) [PMID 35982795]; TRIM45 (BioGRID) [PMID 36681779]; TRIM5 (BioGRID) [PMID 21512573]; TRIM56 (BioGRID) [PMID 35952808].
MAP3K7 interacts with TRIM8 (BioGRID) [PMID 22084099, 27956576, 27981609, 32268115]; TUBA3C (IntAct) [PMID 14743216]; TUBA3D (IntAct) [PMID 14743216]; TUBB (IntAct) [PMID 14743216]; TUBB2B (IntAct) [PMID 14743216]; TUBB4A (IntAct) [PMID 14743216]; TUFM (IntAct/BioGRID) [PMID 32707033]; UBA1 (IntAct/BioGRID) [PMID 32707033]; UBAP2L (BioGRID) [PMID 35831314]; UBASH3A (BioGRID) [PMID 28607106]; UBC (IntAct/BioGRID) [PMID 16845370, 19820695, 28190767, 32410369]; UBE2M (BioGRID) [PMID 28581483]; UBE2N (HPRD) [PMID 18635759, 19898473]; UBE2O (BioGRID) [PMID 36273042]; UBQLN2 (BioGRID) [PMID 33277362]; UCHL1 (IntAct/BioGRID) [PMID 32707033]; UFL1 (BioGRID) [PMID 32807901]; UMODL1 (BioGRID) [PMID 33961781]; USP15 (BioGRID) [PMID 31903660]; USP18 (BioGRID) [PMID 23825189, 26240016, 28718215, 33051403]; USP19 (BioGRID) [PMID 31127032]; USP2 (BioGRID) [PMID 23264041]; USP4 (BioGRID) [PMID 21331078, 32410369]; USP8 (BioGRID) [PMID 34839365, 35361778]; USP9X (BioGRID) [PMID 31995728].
MAP3K7 interacts with VAMP1 (BIND) [PMID 8663074]; VDAC1 (IntAct/BioGRID) [PMID 32707033]; VRK2 (IntAct/BioGRID/HPRD) [PMID 17709393, 18286207]; WDR1 (BioGRID) [PMID 32268115]; WDR5 (BioGRID) [PMID 35831314]; WWP2 (BioGRID) [PMID 33961781]; XIAP (BioGRID/HPRD) [PMID 11865055, 12048196, 19584092]; XPO1 (BioGRID) [PMID 26673895]; YAP1 (BioGRID) [PMID 27684187]; YEATS2 (BioGRID) [PMID 18838386]; YWHAE (BioGRID) [PMID 20462248, 23472066]; YWHAH (IntAct/BioGRID) [PMID 28514442, 33961781]; ZBP1 (BioGRID) [PMID 36268590]; ZBTB17 (BIND) [PMID 15856024, 16142238]; ZDHHC11 (BioGRID) [PMID 34490261]; ZNF593 (IntAct/BioGRID) [PMID 21900206]; ZNF746 (IntAct/BioGRID) [PMID 21900206]; ZRANB1 (BioGRID) [PMID 35944360].
MAP3K7 is in a complex with BIRC3 (CORUM) [PMID 20005846]; CDC37 (CORUM) [PMID 14743216]; CHUK (CORUM) [PMID 20005846]; DR1 (CORUM) [PMID 18838386]; FKBP5 (CORUM) [PMID 14743216]; HSP90AA1 (CORUM) [PMID 14743216]; HSP90AB1 (CORUM) [PMID 14743216]; IKBKB (CORUM) [PMID 20005846]; IKBKG (CORUM) [PMID 20005846]; KAT14 (CORUM) [PMID 18838386]; KAT2A (CORUM) [PMID 18838386]; MBIP (CORUM) [PMID 18838386]; NLK (CORUM) [PMID 15764709]; POLE3 (CORUM) [PMID 18838386]; POLE4 (CORUM) [PMID 18838386]; RBCK1 (CORUM) [PMID 20005846]; RIPK1 (CORUM) [PMID 20005846]; RNF31 (CORUM) [PMID 20005846]; SGF29 (CORUM) [PMID 18838386]; SIVA1 (CORUM) [PMID 19584092]; STAT3 (CORUM) [PMID 15764709]; TAB1 (CORUM) [PMID 11460167, 12242293, 12620219, 14687659, 14743216, 15733830 and 2 more]; TAB2 (CORUM) [PMID 11460167, 12242293, 12620219, 14743216, 17098202, 20005846]; TAB3 (CORUM) [PMID 14743216, 17098202]; TADA2A (CORUM) [PMID 18838386].
MAP3K7 is in a complex with TADA3 (CORUM) [PMID 18838386]; TNF (CORUM) [PMID 20005846]; TNFRSF1A (CORUM) [PMID 20005846]; TNIP1 (CORUM) [PMID 20005846]; TRADD (CORUM) [PMID 20005846]; TRAF2 (CORUM) [PMID 20005846]; TRAF6 (CORUM) [PMID 12620219, 16543409]; UBAP2L (CORUM) [PMID 18838386]; WDR5 (CORUM) [PMID 18838386]; XIAP (CORUM) [PMID 14687659, 15733830, 19584092]; YEATS2 (CORUM) [PMID 18838386]; ZZZ3 (CORUM) [PMID 18838386].